GO term: negative regulation of cellular response to hypoxia
Species: Sus scrofa
Database: Gene Ontology annotations
Description: Any process that stops, prevents or reduces the frequency, rate or extent of cellular response to hypoxia.
Identifier: GO:1900038
Synonyms: down regulation of cellular response to hypoxic stress; down regulation of cellular response to lowered oxygen tension; down-regulation of cellular response to hypoxic stress; down-regulation of cellular response to lowered oxygen tension; downregulation of cellular response to hypoxic stress; downregulation of cellular response to lowered oxygen tension
Parent terms: is a negative regulation of cellular process; is a negative regulation of response to stimulus; is a regulation of cellular response to hypoxia
Regulates: negatively regulates cellular response to hypoxia
Child terms with annotated genes: negative regulation of hypoxia-inducible factor-1alpha signaling pathway (1); negative regulation of hypoxia-induced intrinsic apoptotic signaling pathway (2)
Aspect: biological process
Evidence codes: IEA electronic annotation

Genes annotated directly (1):
- DDAH1 (dimethylarginine dimethylaminohydrolase 1): involved in, IEA

Further genes annotated to more specific terms (3):
EGLN1, PINK1, TMBIM6
